Organism: Mus musculus
Source: MSigDB 2026.2.Mm, BioCarta pathways

Members (10):
- Bag4 (BCL2-associated athanogene 4)
- Birc2 (baculoviral IAP repeat-containing 2)
- Casp8 (caspase 8)
- Fadd (Fas associated via death domain)
- Ripk1 (receptor (TNFRSF)-interacting serine-threonine kinase 1)
- Tnf (tumor necrosis factor)
- Tnfrsf1a (tumor necrosis factor receptor superfamily, member 1a)
- Tnfrsf1b (tumor necrosis factor receptor superfamily, member 1b)
- Tradd (TNFRSF1A-associated via death domain)
- Traf2 (TNF receptor-associated factor 2)

Set: BIOCARTA_SODD_PATHWAY
SODD/TNFR1 Signaling Pathway. The tumor necrosis factor (TNF) receptor superfamily contains several members with homologous cytoplasmic domains known as death domains (DD). The intracellular DD are important in initiating apoptosis and other signaling pathways following ligand binding by the receptors.1 In the absence of ligand, DD-containing receptors are maintained in an inactive state. TNF RI contains a cytoplasmic DD required for signaling pathways associated with apoptosis and NF-kB activation.2,3 Jiang et al.4 identified a widely expressed 60 kDa protein, named SODD (silencer of death domains), associated with the DD of TNF RI and DR3. Overexpression of SODD suppresses TNF-induced cell death and NF-kB activation demonstrating its role as a negative regulatory protein for these signaling pathways. TNF-induced receptor trimerization aggregates the DD of TNF RI and recruits the adapter protein TRADD.3,5 This in turn promotes the recruitment of the DD-containing cytoplasmic proteins FADD, TRAF2 and RIP to form an active TNF RI signaling complex (Figure 1A).6-9 In contrast, SODD acts as a silencer of TNF RI signaling and does not interact with TRADD, FADD, or RIP (Figure 1B).4 It is associated with the DD of TNF RI and maintains TNF RI in an inactive, monomeric state. TNF-induced aggregation of TNF RI promotes the disruption of the SODD-TNF RI complex. SODD does not interact with the DD of other TNF receptor superfamily members such as Fas, DR4, DR5, or TNF RII. SODD association with TNF RI may represent a general model for the prevention of spontaneous TNF signaling by other DD-containing receptors.
